Organism: Homo sapiens
Source: CellMarker 2.0
Tissue: Peripheral blood
Condition: normal

Marker genes (3):
- PF4 (platelet factor 4): single-cell sequencing (PMID 29361178)
- PLA2G12A (phospholipase A2 group XIIA): single-cell sequencing (PMID 29361178)
- PPBP (pro-platelet basic protein): single-cell sequencing (PMID 29361178)

Cell type: Megakaryocyte progenitor cell, Peripheral blood
Cell Ontology: CL:0000553
Papers: dropClust: efficient clustering of ultra-large scRNA-seq data. Nucleic acids research 2018 (PMID 29361178)
